Membrane Attack complex (MAC)
Homo sapiens, HGNC gene groups

The complement membrane attack complex (MAC) is classically known as a cytolytic effector of innate and adaptive immunity that forms pores in the plasma membrane of pathogens or targeted cells, leading to osmolysis. References: PMID:21850539, PMID:32194049, PMID:30643019.

Identifier: HGNC group 3514
Parent terms: subgroup of Complement system

Members (7):
- C6 (complement C6)
- C8G (complement C8 gamma chain)
- C8B (complement C8 beta chain)
- C7 (complement C7)
- C5 (complement C5)
- C9 (complement C9)
- C8A (complement C8 alpha chain)
